# positive regulation of gene expression (GO:0010628) (part 1 of 2)

Organism: Homo sapiens
Source: miEAA, GO Annotations indirect mature

microRNAs (2082):
hsa-miR-766-3p, hsa-miR-548ap-3p, hsa-miR-1293, hsa-miR-548e-5p, hsa-miR-152-3p, hsa-miR-346, hsa-miR-7973, hsa-miR-4453, hsa-miR-4726-3p, hsa-miR-520h, hsa-miR-6870-3p, hsa-miR-4533, hsa-miR-6826-3p, hsa-miR-409-5p, hsa-miR-6732-3p, hsa-miR-1289, hsa-miR-6717-5p, hsa-miR-3612, hsa-miR-320d, hsa-miR-376b-3p, hsa-miR-216b-5p, hsa-miR-6747-5p, hsa-miR-615-5p, hsa-miR-625-5p, hsa-miR-6734-3p,
hsa-miR-4755-5p, hsa-miR-5007-5p, hsa-miR-4795-3p, hsa-miR-135b-3p, hsa-miR-335-3p, hsa-miR-4711-5p, hsa-miR-6878-5p, hsa-miR-378f, hsa-miR-6759-5p, hsa-miR-4781-3p, hsa-miR-4781-5p, hsa-miR-181c-3p, hsa-miR-451b, hsa-miR-34c-5p, hsa-miR-3151-5p, hsa-miR-4676-5p, hsa-miR-3124-3p, hsa-miR-130b-5p, hsa-miR-8052, hsa-miR-5588-3p, hsa-miR-4733-3p, hsa-miR-150-5p, hsa-miR-6771-5p, hsa-miR-6734-5p, hsa-miR-325,
hsa-miR-6733-5p, hsa-miR-222-5p, hsa-miR-1193, hsa-miR-6873-3p, hsa-miR-15b-5p, hsa-miR-590-5p, hsa-miR-885-3p, hsa-miR-520e-3p, hsa-miR-4642, hsa-miR-151a-3p, hsa-miR-6727-5p, hsa-miR-371b-5p, hsa-miR-363-5p, hsa-miR-1306-5p, hsa-miR-519b-3p, hsa-miR-488-5p, hsa-miR-4433a-3p, hsa-miR-106a-3p, hsa-miR-4512, hsa-miR-6840-3p, hsa-miR-4689, hsa-miR-6837-5p, hsa-miR-6858-5p, hsa-miR-449b-5p, hsa-miR-4267,
hsa-miR-193a-5p, hsa-miR-216a-3p, hsa-miR-6847-3p, hsa-miR-3940-3p, hsa-miR-4438, hsa-miR-4435, hsa-miR-744-5p, hsa-let-7i-3p, hsa-miR-211-5p, hsa-miR-105-5p, hsa-miR-5692b, hsa-miR-3615, hsa-miR-670-3p, hsa-miR-3189-3p, hsa-miR-4768-5p, hsa-miR-6127, hsa-miR-4735-5p, hsa-miR-6757-3p, hsa-miR-6830-5p, hsa-miR-92a-3p, hsa-miR-6787-5p, hsa-miR-4509, hsa-miR-2467-5p, hsa-miR-205-3p, hsa-miR-6865-3p,
hsa-miR-581, hsa-miR-514a-5p, hsa-miR-1972, hsa-miR-524-5p, hsa-miR-6746-5p, hsa-miR-6715b-5p, hsa-miR-3147, hsa-miR-658, hsa-miR-487a-3p, hsa-miR-541-5p, hsa-miR-542-3p, hsa-miR-629-3p, hsa-miR-506-3p, hsa-miR-670-5p, hsa-miR-4422, hsa-miR-640, hsa-miR-657, hsa-miR-4757-3p, hsa-miR-3529-5p, hsa-miR-3665, hsa-miR-1249-5p, hsa-miR-3609, hsa-miR-621, hsa-miR-4704-5p, hsa-miR-1249-3p,
hsa-miR-182-3p, hsa-miR-6855-3p, hsa-miR-222-3p, hsa-miR-4762-5p, hsa-miR-4778-5p, hsa-miR-6849-3p, hsa-miR-145-3p, hsa-miR-5571-5p, hsa-miR-6511b-5p, hsa-miR-142-5p, hsa-miR-4272, hsa-miR-550b-3p, hsa-miR-8084, hsa-miR-4293, hsa-miR-520a-3p, hsa-miR-454-5p, hsa-miR-3939, hsa-miR-4711-3p, hsa-miR-3909, hsa-miR-4726-5p, hsa-miR-424-5p, hsa-miR-4262, hsa-miR-2114-5p, hsa-miR-548p, hsa-miR-4690-3p,
hsa-miR-6763-5p, hsa-miR-4701-5p, hsa-miR-215-5p, hsa-miR-190a-5p, hsa-miR-664b-3p, hsa-miR-1298-5p, hsa-miR-3148, hsa-miR-4656, hsa-miR-3658, hsa-miR-604, hsa-miR-5701, hsa-miR-548ay-5p, hsa-miR-5094, hsa-miR-548m, hsa-miR-7974, hsa-miR-7853-5p, hsa-miR-4695-5p, hsa-miR-4753-5p, hsa-miR-3137, hsa-miR-3123, hsa-miR-195-3p, hsa-miR-4725-5p, hsa-miR-1252-3p, hsa-miR-1295a, hsa-miR-5581-5p,
hsa-miR-6846-3p, hsa-miR-4324, hsa-miR-875-3p, hsa-miR-3200-5p, hsa-miR-3163, hsa-miR-3195, hsa-miR-6777-5p, hsa-miR-1266-3p, hsa-miR-7153-3p, hsa-miR-4707-3p, hsa-miR-499b-5p, hsa-miR-1236-3p, hsa-miR-1203, hsa-miR-450a-1-3p, hsa-miR-1277-5p, hsa-miR-375-3p, hsa-miR-4659a-3p, hsa-miR-520g-3p, hsa-miR-4662a-5p, hsa-miR-449b-3p, hsa-miR-4469, hsa-miR-133b, hsa-miR-539-5p, hsa-miR-550a-5p, hsa-miR-4677-3p,
hsa-miR-5193, hsa-miR-6879-5p, hsa-miR-6743-3p, hsa-miR-5196-5p, hsa-miR-6133, hsa-miR-199b-5p, hsa-miR-1296-5p, hsa-miR-603, hsa-miR-3175, hsa-miR-3180-3p, hsa-miR-181a-2-3p, hsa-miR-3664-5p, hsa-miR-6730-5p, hsa-miR-548x-3p, hsa-miR-6766-5p, hsa-miR-4652-3p, hsa-miR-200a-3p, hsa-miR-628-3p, hsa-miR-3156-3p, hsa-miR-5006-3p, hsa-miR-635, hsa-miR-4723-5p, hsa-miR-6832-3p, hsa-miR-1253, hsa-miR-4492,
hsa-miR-130a-3p, hsa-miR-643, hsa-miR-4662b, hsa-let-7d-5p, hsa-miR-3681-3p, hsa-miR-450b-5p, hsa-miR-660-3p, hsa-miR-935, hsa-miR-6860, hsa-miR-1227-3p, hsa-miR-4767, hsa-miR-125b-2-3p, hsa-miR-6809-3p, hsa-miR-1825, hsa-miR-2053, hsa-miR-6721-5p, hsa-miR-140-5p, hsa-miR-762, hsa-miR-100-5p, hsa-miR-4268, hsa-miR-548ab, hsa-miR-6890-3p, hsa-miR-4513, hsa-miR-485-5p, hsa-miR-6761-5p,
hsa-miR-4294, hsa-miR-6837-3p, hsa-miR-377-5p, hsa-miR-301b-3p, hsa-miR-514b-5p, hsa-miR-6852-3p, hsa-miR-7157-3p, hsa-miR-5047, hsa-miR-21-3p, hsa-miR-4772-5p, hsa-miR-600, hsa-miR-5087, hsa-miR-548a-5p, hsa-miR-197-5p, hsa-miR-3150a-3p, hsa-miR-6769a-5p, hsa-miR-6873-5p, hsa-miR-411-3p, hsa-miR-4521, hsa-miR-4638-3p, hsa-let-7c-5p, hsa-miR-6866-3p, hsa-miR-4439, hsa-miR-617, hsa-miR-4472,
hsa-miR-302a-5p, hsa-miR-199b-3p, hsa-miR-5584-5p, hsa-miR-6776-3p, hsa-miR-3914, hsa-miR-3121-5p, hsa-miR-548o-3p, hsa-miR-7113-3p, hsa-miR-3689f, hsa-miR-6869-5p, hsa-miR-548x-5p, hsa-miR-4657, hsa-miR-4710, hsa-miR-4742-5p, hsa-miR-4670-3p, hsa-miR-132-5p, hsa-miR-138-2-3p, hsa-miR-6780b-5p, hsa-miR-3620-5p, hsa-miR-676-5p, hsa-miR-3134, hsa-miR-7162-3p, hsa-miR-885-5p, hsa-miR-3689d, hsa-miR-5008-5p,
hsa-miR-4277, hsa-miR-6749-3p, hsa-miR-384, hsa-miR-4760-5p, hsa-miR-4693-5p, hsa-miR-548aq-5p, hsa-miR-3192-5p, hsa-miR-1283, hsa-miR-491-5p, hsa-miR-3074-3p, hsa-miR-455-3p, hsa-miR-6797-5p, hsa-miR-512-3p, hsa-miR-4325, hsa-miR-548b-5p, hsa-miR-6780b-3p, hsa-miR-30e-5p, hsa-miR-548c-3p, hsa-miR-328-5p, hsa-miR-4713-3p, hsa-let-7e-5p, hsa-miR-3926, hsa-miR-129-1-3p, hsa-miR-6846-5p, hsa-miR-15a-3p,
hsa-miR-3975, hsa-miR-31-5p, hsa-miR-4703-3p, hsa-miR-3916, hsa-miR-1292-3p, hsa-miR-4436b-5p, hsa-miR-4766-5p, hsa-miR-4498, hsa-miR-4488, hsa-miR-4713-5p, hsa-miR-338-3p, hsa-miR-6747-3p, hsa-miR-597-3p, hsa-miR-5682, hsa-miR-6842-3p, hsa-miR-4495, hsa-miR-3689b-5p, hsa-miR-2114-3p, hsa-miR-548ak, hsa-miR-7150, hsa-miR-760, hsa-miR-517-5p, hsa-miR-3650, hsa-miR-711, hsa-miR-6758-3p,
hsa-miR-3154, hsa-miR-494-3p, hsa-miR-7-1-3p, hsa-miR-6834-3p, hsa-miR-4307, hsa-miR-6808-5p, hsa-miR-4723-3p, hsa-miR-21-5p, hsa-miR-548ad-3p, hsa-miR-7160-5p, hsa-miR-5585-3p, hsa-miR-550a-3p, hsa-let-7a-3p, hsa-miR-4789-3p, hsa-miR-548c-5p, hsa-miR-3908, hsa-miR-744-3p, hsa-miR-7159-5p, hsa-miR-4727-5p, hsa-miR-4787-5p, hsa-miR-1291, hsa-miR-493-5p, hsa-miR-6743-5p, hsa-miR-653-5p, hsa-miR-190b-5p,
hsa-miR-365b-5p, hsa-miR-6796-5p, hsa-miR-4424, hsa-miR-192-5p, hsa-miR-8065, hsa-miR-6865-5p, hsa-miR-920, hsa-miR-5697, hsa-miR-1262, hsa-miR-338-5p, hsa-miR-4701-3p, hsa-miR-194-5p, hsa-miR-4698, hsa-miR-193b-5p, hsa-miR-6764-3p, hsa-miR-4774-3p, hsa-miR-1286, hsa-miR-7162-5p, hsa-miR-1255b-5p, hsa-miR-489-3p, hsa-miR-548am-5p, hsa-miR-6882-5p, hsa-miR-1303, hsa-miR-590-3p, hsa-miR-6832-5p,
hsa-miR-3919, hsa-miR-6786-3p, hsa-miR-4468, hsa-miR-4441, hsa-miR-329-5p, hsa-miR-432-5p, hsa-miR-630, hsa-miR-6798-5p, hsa-miR-4667-3p, hsa-miR-6764-5p, hsa-miR-4524b-5p, hsa-miR-485-3p, hsa-miR-7106-5p, hsa-miR-1304-3p, hsa-miR-3689a-5p, hsa-miR-144-3p, hsa-miR-767-3p, hsa-miR-7155-5p, hsa-miR-1343-3p, hsa-miR-4501, hsa-miR-1269b, hsa-miR-6829-3p, hsa-miR-3144-5p, hsa-miR-6770-5p, hsa-miR-6754-5p,
hsa-miR-4714-3p, hsa-miR-140-3p, hsa-miR-30c-1-3p, hsa-miR-146b-3p, hsa-miR-1208, hsa-miR-921, hsa-miR-6131, hsa-miR-8055, hsa-miR-664b-5p, hsa-miR-7845-5p, hsa-miR-125b-1-3p, hsa-miR-3689c, hsa-miR-34b-3p, hsa-miR-548f-3p, hsa-miR-1914-3p, hsa-miR-5699-5p, hsa-miR-103a-3p, hsa-miR-302b-5p, hsa-miR-6794-5p, hsa-miR-154-5p, hsa-miR-545-3p, hsa-miR-508-5p, hsa-miR-638, hsa-miR-365a-5p, hsa-miR-501-5p,
hsa-miR-4650-5p, hsa-miR-141-3p, hsa-miR-6728-3p, hsa-miR-3688-3p, hsa-miR-520b-3p, hsa-miR-1281, hsa-miR-6750-5p, hsa-miR-628-5p, hsa-miR-492, hsa-miR-214-3p, hsa-miR-4675, hsa-miR-2116-3p, hsa-miR-499b-3p, hsa-miR-4522, hsa-miR-1271-3p, hsa-miR-4446-5p, hsa-miR-365b-3p, hsa-miR-523-5p, hsa-miR-6811-5p, hsa-miR-4326, hsa-miR-625-3p, hsa-miR-4639-5p, hsa-miR-1200, hsa-miR-4643, hsa-miR-4720-3p,
hsa-miR-298, hsa-miR-4646-5p, hsa-miR-6751-3p, hsa-miR-125a-3p, hsa-miR-512-5p, hsa-miR-3162-3p, hsa-miR-6792-5p, hsa-miR-509-3p, hsa-miR-3679-5p, hsa-miR-3194-3p, hsa-miR-4640-5p, hsa-miR-6820-3p, hsa-miR-8053, hsa-miR-122-3p, hsa-miR-4666b, hsa-miR-577, hsa-miR-652-5p, hsa-miR-516b-3p, hsa-miR-3934-5p, hsa-miR-1251-3p, hsa-miR-5690, hsa-miR-6841-3p, hsa-miR-18b-3p, hsa-miR-583, hsa-miR-187-5p,
hsa-miR-29a-3p, hsa-miR-374b-5p, hsa-miR-188-5p, hsa-miR-551b-5p, hsa-miR-7109-3p, hsa-miR-1305, hsa-miR-16-5p, hsa-miR-101-3p, hsa-miR-4780, hsa-miR-889-3p, hsa-miR-6749-5p, hsa-miR-3188, hsa-miR-181b-3p, hsa-miR-31-3p, hsa-miR-4327, hsa-miR-548as-5p, hsa-miR-376c-3p, hsa-miR-4264, hsa-miR-4722-3p, hsa-miR-20a-5p, hsa-miR-5694, hsa-miR-548ae-3p, hsa-miR-4663, hsa-miR-6726-3p, hsa-miR-624-5p,
hsa-miR-4428, hsa-miR-3921, hsa-miR-4760-3p, hsa-miR-1226-5p, hsa-miR-101-5p, hsa-miR-30c-5p, hsa-miR-28-3p, hsa-miR-548aw, hsa-miR-585-5p, hsa-miR-17-3p, hsa-miR-519d-3p, hsa-miR-7108-3p, hsa-miR-4252, hsa-miR-3606-3p, hsa-miR-6736-5p, hsa-miR-6752-5p, hsa-miR-4467, hsa-miR-4655-3p, hsa-miR-4483, hsa-miR-181a-5p, hsa-miR-4738-3p, hsa-miR-3135b, hsa-miR-6877-3p, hsa-miR-3136-3p, hsa-miR-193b-3p,
hsa-miR-6514-3p, hsa-miR-378g, hsa-miR-6790-5p, hsa-miR-433-3p, hsa-miR-4797-5p, hsa-miR-548al, hsa-miR-548am-3p, hsa-miR-2355-3p, hsa-miR-6816-3p, hsa-miR-4747-5p, hsa-miR-339-5p, hsa-miR-1827, hsa-miR-6888-3p, hsa-miR-4668-3p, hsa-miR-7843-5p, hsa-miR-324-3p, hsa-miR-5186, hsa-miR-4697-5p, hsa-miR-3672, hsa-miR-5693, hsa-miR-5684, hsa-miR-4442, hsa-miR-1275, hsa-miR-624-3p, hsa-miR-4304,
hsa-miR-6867-5p, hsa-miR-1910-3p, hsa-miR-106a-5p, hsa-miR-1304-5p, hsa-miR-548at-3p, hsa-miR-3670, hsa-miR-922, hsa-miR-1285-3p, hsa-miR-4280, hsa-miR-761, hsa-miR-421, hsa-miR-6510-5p, hsa-miR-764, hsa-miR-3677-5p, hsa-miR-6729-3p, hsa-miR-450b-3p, hsa-miR-380-3p, hsa-miR-6852-5p, hsa-miR-3167, hsa-miR-4534, hsa-miR-4478, hsa-miR-3145-3p, hsa-miR-3170, hsa-miR-4682, hsa-miR-299-5p,
hsa-miR-6789-3p, hsa-miR-302e, hsa-miR-4286, hsa-miR-26b-3p, hsa-miR-34b-5p, hsa-miR-7106-3p, hsa-miR-138-5p, hsa-miR-552-3p, hsa-miR-6810-3p, hsa-miR-26b-5p, hsa-miR-3619-3p, hsa-miR-329-3p, hsa-miR-379-5p, hsa-miR-4753-3p, hsa-miR-26a-5p, hsa-miR-8057, hsa-miR-6513-3p, hsa-miR-654-3p, hsa-miR-4732-5p, hsa-miR-499a-5p, hsa-miR-6864-5p, hsa-miR-490-3p, hsa-miR-7854-3p, hsa-miR-4470, hsa-miR-221-3p,
hsa-miR-373-3p, hsa-miR-4312, hsa-miR-296-5p, hsa-miR-185-3p, hsa-miR-3144-3p, hsa-miR-655-5p, hsa-miR-1250-5p, hsa-miR-151b, hsa-miR-4704-3p, hsa-miR-372-3p, hsa-miR-93-3p, hsa-miR-3160-5p, hsa-miR-3614-5p, hsa-miR-2278, hsa-miR-202-3p, hsa-miR-6802-5p, hsa-miR-4526, hsa-miR-376a-5p, hsa-miR-708-5p, hsa-miR-335-5p, hsa-miR-548j-5p, hsa-miR-5189-5p, hsa-miR-4633-3p, hsa-miR-3915, hsa-miR-6742-5p,
hsa-miR-4672, hsa-miR-23b-5p, hsa-miR-4451, hsa-miR-1252-5p, hsa-miR-505-3p, hsa-miR-6761-3p, hsa-miR-4740-5p, hsa-miR-4715-3p, hsa-miR-4515, hsa-miR-4665-5p, hsa-miR-4458, hsa-miR-6735-3p, hsa-miR-548ah-5p, hsa-miR-200c-5p, hsa-miR-190a-3p, hsa-miR-6756-3p, hsa-miR-1-5p, hsa-let-7b-5p, hsa-miR-3617-5p, hsa-miR-6866-5p, hsa-miR-330-5p, hsa-miR-486-3p, hsa-miR-410-5p, hsa-miR-224-5p, hsa-miR-6503-3p,
hsa-miR-6515-5p, hsa-miR-208b-3p, hsa-miR-4681, hsa-miR-4690-5p, hsa-miR-576-3p, hsa-miR-224-3p, hsa-miR-5585-5p, hsa-miR-6738-3p, hsa-miR-6779-5p, hsa-miR-6758-5p, hsa-miR-3619-5p, hsa-miR-320c, hsa-miR-5196-3p, hsa-miR-4289, hsa-miR-6506-5p, hsa-miR-548d-5p, hsa-miR-2276-3p, hsa-miR-3202, hsa-miR-3978, hsa-miR-6802-3p, hsa-miR-129-2-3p, hsa-miR-874-3p, hsa-let-7a-5p, hsa-miR-8083, hsa-miR-5089-3p,
hsa-miR-659-5p, hsa-miR-206, hsa-miR-423-3p, hsa-miR-548ad-5p, hsa-miR-2681-5p, hsa-miR-409-3p, hsa-miR-1255b-2-3p, hsa-miR-647, hsa-miR-4638-5p, hsa-miR-891a-3p, hsa-miR-5685, hsa-miR-7158-3p, hsa-miR-4793-5p, hsa-miR-323a-3p, hsa-miR-1205, hsa-miR-548ae-5p, hsa-miR-6799-5p, hsa-miR-4721, hsa-miR-891b, hsa-miR-2052, hsa-miR-424-3p, hsa-miR-7158-5p, hsa-miR-513c-3p, hsa-miR-4797-3p, hsa-miR-484,
hsa-miR-4684-3p, hsa-miR-328-3p, hsa-miR-3125, hsa-miR-4722-5p, hsa-miR-297, hsa-miR-518d-5p, hsa-miR-7704, hsa-miR-7110-3p, hsa-miR-6753-5p, hsa-miR-599, hsa-miR-651-3p, hsa-miR-6738-5p, hsa-miR-19a-5p, hsa-miR-340-3p, hsa-miR-3136-5p, hsa-miR-6805-3p, hsa-miR-573, hsa-miR-4270, hsa-miR-3120-3p, hsa-miR-1271-5p, hsa-miR-4697-3p, hsa-miR-5000-5p, hsa-miR-6810-5p, hsa-miR-548bb-3p, hsa-miR-340-5p,
hsa-miR-6885-5p, hsa-miR-3190-5p, hsa-miR-151a-5p, hsa-miR-32-5p, hsa-miR-3191-5p, hsa-miR-6871-3p, hsa-miR-16-2-3p, hsa-miR-4662a-3p, hsa-miR-378a-5p, hsa-miR-648, hsa-miR-3120-5p, hsa-miR-6748-5p, hsa-miR-5590-3p, hsa-miR-6124, hsa-miR-4640-3p, hsa-miR-6727-3p, hsa-miR-4274, hsa-miR-6870-5p, hsa-miR-518c-5p, hsa-miR-146a-5p, hsa-miR-219a-5p, hsa-miR-6504-5p, hsa-miR-4645-5p, hsa-miR-33a-3p, hsa-miR-3622a-3p,
hsa-miR-2277-3p, hsa-miR-93-5p, hsa-miR-26a-2-3p, hsa-miR-372-5p, hsa-miR-1272, hsa-miR-4510, hsa-miR-6070, hsa-miR-10b-5p, hsa-miR-200c-3p, hsa-let-7d-3p, hsa-miR-10a-3p, hsa-miR-133a-3p, hsa-miR-3174, hsa-miR-4700-5p, hsa-miR-374a-5p, hsa-miR-200a-5p, hsa-miR-8072, hsa-miR-4531, hsa-miR-374c-5p, hsa-miR-132-3p, hsa-miR-100-3p, hsa-miR-6878-3p, hsa-miR-548v, hsa-let-7i-5p, hsa-miR-503-3p,
hsa-miR-373-5p, hsa-miR-595, hsa-miR-4659a-5p, hsa-miR-6089, hsa-miR-4482-3p, hsa-miR-6784-3p, hsa-miR-605-3p, hsa-miR-6819-5p, hsa-miR-6853-3p, hsa-miR-124-5p, hsa-miR-506-5p, hsa-miR-149-3p, hsa-miR-596, hsa-miR-126-3p, hsa-miR-544b, hsa-miR-4709-3p, hsa-miR-106b-3p, hsa-miR-548q, hsa-miR-204-5p, hsa-miR-103a-2-5p, hsa-miR-4279, hsa-miR-4479, hsa-miR-6511b-3p, hsa-miR-7157-5p, hsa-miR-652-3p,
hsa-miR-3164, hsa-miR-497-5p, hsa-miR-4749-5p, hsa-miR-3924, hsa-miR-6075, hsa-miR-7152-5p, hsa-miR-1273h-5p, hsa-miR-3194-5p, hsa-miR-5008-3p, hsa-miR-592, hsa-miR-671-5p, hsa-miR-548aj-3p, hsa-miR-6778-5p, hsa-miR-6895-5p, hsa-miR-3064-5p, hsa-miR-5692c, hsa-miR-4644, hsa-miR-8054, hsa-miR-6765-3p, hsa-miR-6770-3p, hsa-miR-6777-3p, hsa-miR-607, hsa-miR-4423-5p, hsa-miR-631, hsa-miR-4652-5p,
hsa-miR-3192-3p, hsa-miR-3200-3p, hsa-miR-1199-3p, hsa-miR-6774-5p, hsa-miR-1264, hsa-miR-4448, hsa-miR-548an, hsa-miR-8075, hsa-miR-6775-3p, hsa-miR-371a-5p, hsa-miR-1908-3p, hsa-miR-147b-3p, hsa-miR-433-5p, hsa-miR-223-3p, hsa-miR-4772-3p, hsa-miR-1292-5p, hsa-miR-1185-2-3p, hsa-miR-4301, hsa-miR-6737-3p, hsa-miR-6778-3p, hsa-miR-4465, hsa-miR-134-3p, hsa-miR-6071, hsa-miR-4420, hsa-miR-4793-3p,
hsa-miR-4744, hsa-miR-5587-3p, hsa-miR-548g-3p, hsa-miR-369-3p, hsa-miR-7856-5p, hsa-miR-1206, hsa-miR-4683, hsa-miR-5197-5p, hsa-miR-500a-5p, hsa-miR-214-5p, hsa-miR-6508-5p, hsa-miR-548at-5p, hsa-miR-1184, hsa-miR-1197, hsa-miR-6739-5p, hsa-miR-4511, hsa-miR-6125, hsa-miR-5004-5p, hsa-miR-6772-3p, hsa-miR-4768-3p, hsa-miR-4434, hsa-miR-4319, hsa-miR-892c-5p, hsa-miR-33b-3p, hsa-miR-10a-5p,
hsa-miR-1269a, hsa-miR-4463, hsa-miR-4649-3p, hsa-miR-1245b-3p, hsa-miR-6081, hsa-miR-877-3p, hsa-miR-1234-3p, hsa-miR-6788-5p, hsa-miR-4709-5p, hsa-miR-3912-5p, hsa-miR-194-3p, hsa-miR-148a-3p, hsa-miR-593-5p, hsa-miR-4632-3p, hsa-miR-337-3p, hsa-miR-98-3p, hsa-miR-1278, hsa-miR-5581-3p, hsa-miR-4455, hsa-miR-562, hsa-miR-637, hsa-miR-4443, hsa-miR-769-3p, hsa-miR-451a, hsa-miR-24-2-5p,
hsa-miR-548z, hsa-miR-1246, hsa-miR-6766-3p, hsa-miR-2392, hsa-miR-143-5p, hsa-miR-3152-5p, hsa-miR-4456, hsa-miR-5194, hsa-miR-548f-5p, hsa-miR-3659, hsa-miR-4440, hsa-miR-6505-5p, hsa-miR-1908-5p, hsa-miR-4257, hsa-miR-518a-5p, hsa-miR-4484, hsa-miR-3689e, hsa-miR-3117-5p, hsa-miR-5586-3p, hsa-miR-8085, hsa-miR-6755-5p, hsa-miR-605-5p, hsa-miR-6134, hsa-miR-5703, hsa-miR-765,
hsa-miR-580-5p, hsa-miR-6864-3p, hsa-miR-502-5p, hsa-miR-578, hsa-miR-6507-5p, hsa-miR-34c-3p, hsa-miR-6750-3p, hsa-miR-4769-3p, hsa-miR-8060, hsa-miR-33b-5p, hsa-miR-184, hsa-miR-584-3p, hsa-miR-6128, hsa-miR-5587-5p, hsa-miR-6516-5p, hsa-miR-7844-5p, hsa-miR-155-5p, hsa-miR-519d-5p, hsa-miR-7154-3p, hsa-miR-6720-5p, hsa-miR-425-5p, hsa-miR-7852-3p, hsa-miR-18b-5p, hsa-miR-6088, hsa-miR-4764-3p,
hsa-miR-7-5p, hsa-miR-6875-3p, hsa-miR-1238-5p, hsa-miR-30a-3p, hsa-miR-3666, hsa-miR-1261, hsa-miR-6752-3p, hsa-miR-874-5p, hsa-miR-6871-5p, hsa-miR-99b-3p, hsa-miR-5000-3p, hsa-miR-6791-3p, hsa-miR-6737-5p, hsa-miR-4516, hsa-miR-3074-5p, hsa-miR-942-3p, hsa-miR-186-3p, hsa-miR-6745, hsa-miR-511-3p, hsa-miR-4266, hsa-miR-1909-5p, hsa-miR-181b-5p, hsa-miR-5787, hsa-miR-6838-5p, hsa-miR-5695,
hsa-miR-887-5p, hsa-miR-4525, hsa-miR-4802-3p, hsa-miR-125b-5p, hsa-miR-4716-3p, hsa-miR-198, hsa-miR-6754-3p, hsa-miR-148b-3p, hsa-miR-7153-5p, hsa-miR-4775, hsa-miR-6722-3p, hsa-miR-510-3p, hsa-miR-496, hsa-miR-122-5p, hsa-miR-2682-5p, hsa-miR-302f, hsa-miR-7156-5p, hsa-miR-4717-5p, hsa-miR-431-5p, hsa-miR-4696, hsa-miR-548a-3p, hsa-miR-1976, hsa-miR-4667-5p, hsa-miR-7107-5p, hsa-miR-4708-3p,
hsa-miR-5688, hsa-miR-8067, hsa-miR-4773, hsa-miR-5580-3p, hsa-miR-889-5p, hsa-miR-3139, hsa-miR-216a-5p, hsa-miR-4742-3p, hsa-miR-3660, hsa-miR-1287-5p, hsa-miR-6785-5p, hsa-miR-147a, hsa-miR-302b-3p, hsa-miR-92b-3p, hsa-miR-1260a, hsa-miR-149-5p, hsa-miR-7111-3p, hsa-miR-4514, hsa-miR-362-3p, hsa-let-7c-3p, hsa-miR-3197, hsa-miR-5696, hsa-miR-3160-3p, hsa-miR-204-3p, hsa-miR-3065-5p
